peptidyl-cysteine S-nitrosylation
Canis lupus familiaris, Gene Ontology annotations

The covalent addition of a nitric oxide (NO) group to the sulphur (S) atom of a cysteine residue in a protein, to form peptidyl-S-nitrosyl-L-cysteine.

Identifier: GO:0018119
Synonyms: protein S-nitrosylation; S-nitrosylation
Parent terms: is a protein nitrosylation
Child terms with annotated genes: peptidyl-cysteine S-trans-nitrosylation (1)
Aspect: biological process
Evidence codes: ISS sequence or structural similarity

Genes annotated directly (1):
- NOS2 (nitric oxide synthase 2): involved in, ISS

Further genes annotated to more specific terms (1):
GAPDH
